# Visceral fat

Organism: Homo sapiens
Source: Harmonizome dataset GWAS Catalog SNP-Phenotype Associations
Set type: phenotype
Association: gene-phenotype associations by manual GWAS curation
Measurement: genetic association by data aggregation from genome-wide association and other genetic association studies

Genes (21):
IGFBP5, FABP12, WDR49, HAPLN1, TP73, NSUN2, CADM2, TLE1, TSBP1, PSAT1, ADCY2, GPC6, RANBP17, SLC15A5, SLC22A8, LINC01153, BACH1, MYO3B, PEBP4, LARGE1, MYCBPAP

Link: https://www.ebi.ac.uk/gwas/search?query=Visceral fat
